microRNA family (representative): cel-miR-4805
Species: Caenorhabditis elegans
Database: TargetScan Worm 6.2
Method: predicted from conserved seed matches in 3' UTRs; 8mer sites are usually the strongest, then 7mer-m8 and 7mer-A1

Predicted targets with a conserved site (234):
aak-2, abts-1, abts-2, acs-22, act-3, adt-1, adt-3, ain-2, akap-1, alp-1, anat-1, ant-1.1, arf-6, attf-3, bam-2, beta-galactosidase, brp-1, C05E11.3, C06H5.6, C07A9.9, C07H6.2, C10B5.3, C18A3.10, C39B5.5, C48E7.6,
car-1, ccch-1, cct-6, cdc-14, cdkr-3, ceh-18, ceh-62, chd-1, chd-7, cnp-2, col-84, cox-17, crn-6, cyp-33E3, D1022.4, dao-5, dcaf-13, deb-1, deg-1, dgk-5, dhhc-10, dnj-20, dot-1.1, dss-1, efl-1,
egas-3, egl-10, egl-30, ell-1, exos-2, F07E5.5, F07H5.10, F09C8.2, F12A10.1, F13D12.3, F13H10.3, F14D7.3, F18E9.3, F23H11.2, F28B3.1, F33D4.4, F35B12.10, F40F4.7, F42A10.6, F42C5.9, F45E1.1, F54E2.5, F57G12.1, F58D5.5, fat-2,
fbp-1, fbxo-11.2, flh-2, frm-4, fzr-1, gei-8, gld-2, gld-4, gldi-2, glf-1, gmap-1, goa-1, gpa-3, gpb-1, gphr-1, hda-1, hda-4, helicase, hlh-1, hlh-11, hpo-10, hpo-29, hsp-1, hsp-43, htz-1,
ida-1, ifet-1, inx-3, ipgm-1, ippk-1, isw-1, jac-1, K02A2.5, K04B12.2, K10C3.4, kin-2, kin-20, let-23, let-60, lst-6, M01A8.1, M01F1.8, M01F1.9, M05D6.5, mca-3, mct-4, mdt-26, mig-10, mig-39, mlt-7,
mlt-9, mnm-2, nab-1, nep-21, nhr-19, nhr-216, nipa-1, nlp-99, nosr-1, npr-3, npr-36, nssp-13, nsy-1, nxf-1, olrn-1, pab-2, patr-1, pcp-2, phf-5, pkg-2, plc-3, ppk-2, prx-12, R07G3.8, R12A1.3,
rab-18, rack-1, rad-50, rep-1, rga-9, ril-1, rimb-1, rpl-13A, rps-16, rps-3A, rps-4, rps-9, sas-5, scbp-2, sec-22, semo-1, sid-3, smgl-1, spp-16, src-1, srh-8, srt-41, srv-16, suca-1, suox-1,
syf-3, sys-1, T01H3.3, T04A8.18, T11F9.19, T12A7.7, T22B7.3, T22F3.11, T23B5.3, T26A5.6, tag-250, tank-1, tat-1, tbc-7, tctex-1, tlf-1, tmed-4, tnc-2, tre-2, trp-2, trpp-4, trpp-8, tufm-1, twk-13, twk-14,
ubc-1, ugt-57, ugt-65, unc-105, unc-112, unc-129, unc-15, unc-38, unc-7, unc-70, unc-83, unc-93, vha-2, W04A8.4, W05B5.1, W05H12.1, W05H9.3, W09G12.10, xpo-3, Y39B6A.43, Y39B6A.7, Y51H4A.25, Y53F4B.12, Y55F3BR.2, Y57G7A.1,
Y92H12A.5, Y94H6A.5, ZC449.4, ZC449.7, zfp-1, ZK1307.8, ZK131.11, ZK524.4, ZK945.4
